# Residual Neoplasm

Organism: Rattus norvegicus
Source: Rat Genome Database disease ontology annotations
Evidence codes: ISO sequence orthology

Remnant of a tumor or cancer after primary, potentially curative therapy. (Dr. Daniel Masys, written communication)

Genes annotated directly (2):
- Csf2 (colony stimulating factor 2): ISO from CTD PMID:14654953
- Il2 (interleukin 2): ISO from CTD PMID:14654953

Identifier: DOID:9003278
Synonyms: Minimal Residual Disease; Residual Cancer; Residual Tumor
Parent terms: is a Neoplastic Processes
